PD134832
Homo sapiens, Probes & Drugs

Targets (5):
- F10 (coagulation factor X): covalent
- F2 (coagulation factor II, thrombin): biochemical pActivity 5.63
- PLAT (plasminogen activator, tissue type): biochemical pActivity 5.43
- PLAU (plasminogen activator, urokinase): covalent; biochemical pActivity 8.46
- PLG (plasminogen): biochemical pActivity 5.7
